PMC3568013-1471-2105-13-128-S4.xls-STK24-BioGRID References 1 STK24
Homo sapiens, Enrichr library Rummagene kinases

Study: PMC3568013
Set type: gene sets mined from supplementary tables of open-access papers
Resource: https://rummagene.com/

Genes (41):
SIKE1 CCT7 STK25 PDCD6IP STRN4 STRIP2 STRN3 FGFR1OP2 HNRNPA3 MOB4 SLMAP TRAF3IP3 STRN PPP2CA CCT3 CCT6A APOD FABP5P3 DSP CTTNBP2NL SYNCRIP MCC CCT8 CTTNBP2 HNRNPH3
G3BP2 PPP2R1A ZBTB24 TCP1 FABP5 PPP2CB NEDD4 JPH3 DDX5 PDCD10 UBC CCT2 CCT4 STRIP1 CCT5 PPP2R1B
